L-dopa degradation
Homo sapiens, Biocyc, Enrichment Map gene sets

Identifier: PWY-6334

Genes (1):
- COMT (catechol-O-methyltransferase)
